# N-acetyllactosaminide alpha-2,3-sialyltransferase activity

Organism: Bos taurus
Source: Gene Ontology annotations
Aspect: molecular function
Evidence codes: IEA electronic annotation; ISS sequence or structural similarity

Catalysis of the reaction: a beta-D-galactosyl-(1->4)-N-acetyl-beta-D-glucosaminyl derivative + CMP-N-acetyl-beta-neuraminate = an N-acetyl-alpha-neuraminyl-(2->3)-beta-D-galactosyl-(1->4)-N-acetyl-beta-D-glucosaminyl derivative + CMP + H+.

Genes annotated directly (3):
- ST3GAL6 (ST3 beta-galactoside alpha-2,3-sialyltransferase 6): enables, IEA; ISS
- ST3GAL4 (ST3 beta-galactoside alpha-2,3-sialyltransferase 4): enables, IEA
- ST3GAL3 (ST3 beta-galactoside alpha-2,3-sialyltransferase 3): enables, IEA

Identifier: GO:0008118
Synonyms: N-acetyllactosaminide alpha-2,3-sialyltransferase
Parent terms: is a sialyltransferase activity
